Set: decreased cranial neural crest cell number
Species: Mus musculus (genes given as human orthologs)
Database: Harmonizome dataset MPO Gene-Phenotype Associations
Description: reduction in the number of neural crest cells (NCCs) originating in the anterior part of the developing embryo and residing between the mid-diencephalon and the forming hindbrain; cranial NCCs migrate dorsolaterally to form the craniofacial mesenchyme that differentiates into various craniofacial cartilages and bones, cranial neurons, glia, and connective tissues of the face; these cells enter the pharyngeal pouches and arches where they give rise to thymic cells, bones of the middle ear and jaw (mandible), and the odontoblasts of the tooth primordial; like their counterparts in the trunk, cranial NCCs also contribute to the developing peripheral nervous system, along with the pigmented cell (i.e. melanocyte) lineage (Mammalian Phenotype Ontology, MP_0012755)
Link: http://www.informatics.jax.org/searches/Phat.cgi?id=MP:0012755
Set type: phenotype
Association: gene-phenotype associations from phenotyping studies of knockout mice
Measurement: association by various assays depending on phenotype

Genes (1):
EFNB2
